Relations of Homo sapiens MFN1 in MSigDB transcription factor motif sets, through Pathway Commons

MFN1 has its expression controlled by ELK1; ESRRA; MYB; NF1; RFX1.